# juvenile neuronal ceroid lipofuscinosis 1

Organism: Homo sapiens
Source: GenCC gene-disease validity submissions

Genes (1):
- PPT1 (palmitoyl-protein thioesterase 1): supportive (autosomal recessive, Orphanet) PMID:7637805 PMID:32412666

Identifier: MONDO:0979341
